# Glycogen storage disease due to glucose-6-phosphatase deficiency type Ia ORPHA:79258

Organism: Homo sapiens
Source: Enrichr library Orphanet Augmented 2021
Set type: genes associated with a disease
Resource: http://www.orphadata.org/

Genes (101):
- A1BG (alpha-1-B glycoprotein)
- A1CF (APOBEC1 complementation factor)
- ABCC6 (ATP binding cassette subfamily C member 6)
- ABCG5 (ATP binding cassette subfamily G member 5)
- ABCG8 (ATP binding cassette subfamily G member 8)
- ACSM2A (acyl-CoA synthetase medium chain family member 2A)
- ACSM2B (acyl-CoA synthetase medium chain family member 2B)
- ADH4 (alcohol dehydrogenase 4 (class II), pi polypeptide)
- AFM (afamin)
- AGXT (alanine--glyoxylate aminotransferase)
- AGXT2 (alanine--glyoxylate aminotransferase 2)
- AKR1C4 (aldo-keto reductase family 1 member C4)
- ALDH8A1 (aldehyde dehydrogenase 8 family member A1)
- ALDOB (aldolase, fructose-bisphosphate B)
- ANGPTL3 (angiopoietin like 3)
- ANKS4B (ankyrin repeat and sterile alpha motif domain containing 4B)
- APCS (amyloid P component, serum)
- APOA2 (apolipoprotein A2)
- APOA4 (apolipoprotein A4)
- APOA5 (apolipoprotein A5)
- APOB (apolipoprotein B)
- APOC3 (apolipoprotein C3)
- APOF (apolipoprotein F)
- APOH (apolipoprotein H)
- BHMT (betaine--homocysteine S-methyltransferase)
- C3P1 (complement 3 precursor pseudogene)
- C4BPB (complement component 4 binding protein beta)
- C8A (complement C8 alpha chain)
- C8B (complement C8 beta chain)
- CA5A (carbonic anhydrase 5A)
- CCL16 (C-C motif chemokine ligand 16)
- CFHR2 (complement factor H related 2)
- CFHR5 (complement factor H related 5)
- CPN2 (carboxypeptidase N subunit 2)
- CYP1A2 (cytochrome P450 family 1 subfamily A member 2)
- CYP2C9 (cytochrome P450 family 2 subfamily C member 9)
- CYP3A4 (cytochrome P450 family 3 subfamily A member 4)
- CYP3A5 (cytochrome P450 family 3 subfamily A member 5)
- CYP4A11 (cytochrome P450 family 4 subfamily A member 11)
- CYP4A22 (cytochrome P450 family 4 subfamily A member 22)
- CYP8B1 (cytochrome P450 family 8 subfamily B member 1)
- ENPP7 (ectonucleotide pyrophosphatase/phosphodiesterase 7)
- F11 (coagulation factor XI)
- F13B (coagulation factor XIII B chain)
- F9 (coagulation factor IX)
- FABP1 (fatty acid binding protein 1)
- FMO5 (flavin containing dimethylaniline monoxygenase 5)
- G6PC1 (glucose-6-phosphatase catalytic subunit 1)
- GC (GC vitamin D binding protein)
- HAMP (hepcidin antimicrobial peptide)
- HAO1 (hydroxyacid oxidase 1)
- HNF4A (hepatocyte nuclear factor 4 alpha)
- HP (haptoglobin)
- HRG (histidine rich glycoprotein)
- HSD17B2 (hydroxysteroid 17-beta dehydrogenase 2)
- ITIH1 (inter-alpha-trypsin inhibitor heavy chain 1)
- IYD (iodotyrosine deiodinase)
- KLB (klotho beta)
- KNG1 (kininogen 1)
- LEAP2 (liver enriched antimicrobial peptide 2)
- LECT2 (leukocyte cell derived chemotaxin 2)
- LIPC (lipase C, hepatic type)
- MBL2 (mannose binding lectin 2)
- MIA2 (MIA SH3 domain ER export factor 2)
- MOGAT3 (monoacylglycerol O-acyltransferase 3)
- NAT8 (N-acetyltransferase 8 (putative))
- NR1H4 (nuclear receptor subfamily 1 group H member 4)
- OTC (ornithine transcarbamylase)
- PBLD (phenazine biosynthesis like protein domain containing)
- PCK1 (phosphoenolpyruvate carboxykinase 1)
- PLA2G12B (phospholipase A2 group XIIB)
- PLG (plasminogen)
- PRAP1 (proline rich acidic protein 1)
- PRODH2 (proline dehydrogenase 2)
- SERPINA10 (serpin family A member 10)
- SERPINA11 (serpin family A member 11)
- SERPINA4 (serpin family A member 4)
- SERPINA7 (serpin family A member 7)
- SERPINC1 (serpin family C member 1)
- SLC10A1 (solute carrier family 10 member 1)
- SLC13A5 (solute carrier family 13 member 5)
- SLC17A1 (solute carrier family 17 member 1)
- SLC17A2 (solute carrier family 17 member 2)
- SLC17A4 (solute carrier family 17 member 4)
- SLC22A7 (solute carrier family 22 member 7)
- SLC22A9 (solute carrier family 22 member 9)
- SLC25A47 (solute carrier family 25 member 47)
- SLC27A5 (solute carrier family 27 member 5)
- SLC28A1 (solute carrier family 28 member 1)
- SLC2A2 (solute carrier family 2 member 2)
- SLC51A (solute carrier family 51 member A)
- SLC7A9 (solute carrier family 7 member 9)
- SMLR1 (small leucine rich protein 1)
- SULT2A1 (sulfotransferase family 2A member 1)
- TAT (tyrosine aminotransferase)
- TM4SF5 (transmembrane 4 L six family member 5)
- UGT1A1 (UDP glucuronosyltransferase family 1 member A1)
- UGT2A3 (UDP glucuronosyltransferase family 2 member A3)
- UGT2B10 (UDP glucuronosyltransferase family 2 member B10)
- UGT2B4 (UDP glucuronosyltransferase family 2 member B4)
- UPB1 (beta-ureidopropionase 1)
